PMC4525211-ncomms8743-s7.xls-Sheet1-The Up And Down Regulated Genes From EZH2si And MEG3si Were Selected By Fold Change 2 -2
Homo sapiens, Enrichr library Rummagene signatures

Study: PMC4525211
Set type: gene sets mined from supplementary tables of open-access papers
Resource: https://rummagene.com/

Labelled up (758):
SLC4A8, SLC71A1, MFSD6, NICN1, C1QTNF3, DHRS3, ERBB3, BASP1, TPD52L1, APOBEC3B, SPOCD1, RAB6C, SPAG8, ITPRIPL1, SEMA5A, CLDND1, MACF1, DRC4, EIF2AK2, RIT1, QKI, ABCC5, FGD4, RPRD2, OAS2,
SARS2, SV2A, LRRC8C, PRKAR2B, SLC25A45, JAK2, SEMA3B, GATA6, JCAD, IDH3A, XYLT1, IFIT3, MTSS2, MCAM, CALHM6, TMEM209, PDPR, POM121C, SCAMP1, TINAGL1, FZD1, ZFYVE9, SAMHD1, RHBDD1, LMOD1,
FHOD3, PTGER4, RIPK2, ZFX, BAIAP2, GKAP1, FAM110B, DENR, SLC52A3, APOBEC3F, OBSL1, SHC4, LPCAT4, NFASC, MSRB3, ATAD3B, EPB41L5, FAM133B, KLHL23, JAG1, ARHGAP20, TMTC1, EMB, DPF3, KANK4,
RPGRIP1L, IFIT1B, HERPUD2, ZCCHC3, CAND2, WNT9A, MORF4L2, POM121, FAM216A, GCLM, SNRNP27, RUBCNL, SEMA4F, PCDH9, IKBKB, BCAT1, CIPC, GALNT18, PHF11, DNAJC24, GAB1, PLAUR, KLHL2, POLE4, ACKR3,
NUDCD1, MAP2K3, SLC35E4, ZNF107, NAP1L3, TP53I11, CC2D2A, GRIA3, ETV1, TRPC3, WFS1, POGLUT2, TMEM50B, BLTP2, SYPL2, NOTCH3, PRR12, PRSS35, HOXD11, SEMA6D, FGF1, HRH1, GCH1, ENO2, ELP6,
FOXC1, NALCN, SYDE2, PLA2G4A, FZD5, FST, NME7, ANKRD12, ZIC1, MSH6, STK32B, PMP22, DOCK10, LMNA, SLC25A4, PLSCR1, EPSTI1, FAM24B, ADA, AGO2, NUDT10, NUP93, MAP6D1, DCLK2, NOMO1,
RBPMS, LOXL3, DSP, GNAZ, ATP1B1, SLC19A1, MID1, VGLL4, SAR1B, NDUFAF4, SETD7, OPA3, FBXL18, VSTM4, POLR1E, SHOX2, MX1, CHST15, PIGT, CORIN, SIPA1, SLC25A27, POM121B, NFATC1, SHISA5,
MBLAC2, ILF3, COL7A1, ZNF473, MICAL1, PRELID1, ATPAF1, NDUFA5, MEST, ALCAM, DDX3Y, PHF3, HOMER1, GDF11, CSF2RB, CCL26, ARID5B, MTPN, LAMTOR3, ZYX, AXIN2, DRAM1, ING3, MED28, TGFBR1,
SNN, EVA1A, ZBED5, CPT1C, GDPD5, FOLR3, PTPN21, SMURF1, RASSF4, CYFIP2, LIMS2, ABCC4, SLC40A1, TAOK2, RAP2B, DBNDD2, IL11, ELAPOR1, P4HA2, TACC2, MAFK, TLCD1, HSPB7, B3GNT2, RAB6D,
PRPS1, INPP5A, FAR1, WDR36, CPS1, MED27, TGFB2, SCN3A, FKBP11, MYOZ2, CELSR3, SPEG, CSRP1, SLC35D1, KLHL42, ADAM19, ANKRD29, INTU, DAB1, SLC11A2, RAB12, RAB27A, PKNOX1, ST6GALNAC5, CHST11,
PITX2, FN1, CDC42EP3, CELSR1, DCLRE1C, ETFRF1, NTRK2, IDH2, COL6A1, GABRA5, NKX3-1, MYADM, FOXP2, DLGAP4, CCNJ, JPH2, ZNF280C, ANKRD11, ROBO1, TMEM150A, EZH2, ITPR1, IPO11, SFT2D1, FBXL17,
TGM2, TNFSF12, FAM89A, L3HYPDH, SCIN, NAV3, PARP14, USP38, PUS7, APOBEC3G, NLRP1, MYOCD, PARP9, NCEH1, RTF1, CNOT3, CD33, BTG3, MAMLD1, TEAD1, PRKACB, HSD17B6, PPM1L, ANGEL1, RDH11,
NREP, MSX1, SPTSSA, CSTPP1, EDNRA, RALGAPA2, IL10RB, SLC18A2, SEC24A, PURB, LRP8, IFIH1, PTP4A1, ABHD6, SMAD2, KIRREL3, TIMM17B, PIGL, PDE4B, ATF2, FLI1, TSPAN3, XAF1, PDE8B, CNTN3,
CYB5R4, BET1, VCAN, TTC7A, MGARP, IAH1, UBE2G2, METTL16, STX2, TPST2, KCNS3, DPP8, EFHD1, CSRP2, CPEB4, IL6ST, GUCY1B1, LAMA1, GOPC, PTN, COL5A1, SORBS2, FLRT2, USP15, TRAPPC10,
DIO2, RXYLT1, CYS1, G3BP2, XTBD1, CPZ, ATP10A, HSDL2, MLLT11, ALYREF, GPR155, ITGA1, AKAP12, PXYLP1, PLAG1, TRIM14, ACTC1, SYTL4, CDC14A, DOK5, ITPR3, DNMT1, MPP7, MRPS6, PIGW,
SNX25, CACHD1, ZDHHC18, NOMO3, SARM1, RETREG2, PHF8, SYT1, CA12, TMEM53, FNDC3A, ELOVL4, GTPBP1, LIMCH1, ASPHD2, BPI, HSPA2, RGS8, CREB5, FRAS1, PTPRR, PSMD5, FOXO3, PRKAA2, YWHAH,
SPTLC2, GJA3, IRAG1, PRRX1, ATAD3C, PBRM1, PABIR3, LARGE1, MYH2, CLTRN, YES1, CSGALNACT2, SCG5, STRN, RUFY2, STX11, ATP13A3, TRIM33, MAF, ZFAND6, IRF7, SH3PXD2A, NELFB, OSBPL11, TRMT9B,
WFDC1, CPT1B, RAB14, DOCK9, GLCE, CPA4, GAD1, FABP3, HERC1, ARHGEF4, CPNE2, NUDT11, SAMD13, LGALSL, MX2, TMEM171, TNFSF12-TNFSF13, SIK3, AGFG1, HERC4, TEAD2, ATP2C1, FSCN1, IRF9, STX4,
TCAIM, RPS11, UROS, ANAPC10, PREX2, NTM, NOMO2, ATAD3A, MEGF9, CMIP, MOSMO, MMP24, STK26, PLEKHH2, NDFIP2, NDC1, BLTP1, RGS7, CACTIN, SYS1, ISG15, TMEM184B, DGKE, ST3GAL6, GABBR1,
SYNGR3, PWP2, AGTR1, BICRAL, PTBP3, CHRDL1, TMEM52B, SOBP, PCGF2, PRDM2, HERC6, GCHFR, TAGLN, LSM14A, NPC1, FAM135A, IFIT1, GCNT1, HACD2, SPCS2, ATP2A2, ZFHX3, TBC1D7, ADGRD1, CERT1,
IQSEC1, RNPS1, IQCH, RSBN1, ASPHD1, ESRRA, CTIF, PENK, ZNF99, TENM2, VASH1, ZNF365, NID1, APOBEC3D, OPN5, KCNT2, PDPN, TMEM200A, TNC, PLCE1, DUSP1, MBOAT1, DYRK2, PDLIM7, SVEP1,
HIP1, ZNF710, IFIT2, QPCT, RAB6A, NDN, VMA12, NALF1, FMN2, CLOCK, DNPEP, MAGEE1, MTERF3, PIAS2, PRXL2B, CDK5R1, EPHA4, SOCS4, CNN1, SIN3B, CDK14, KCTD15, PRMT5, XPR1, SIGLEC6,
KTI12, BLZF1, EHD3, GNB1, ANK1, BDNF, DCUN1D1, SCYL3, FAM24A, PAQR3, BICD1, LBH, GLS, COL16A1, CLTC, CPSF3, CELSR2, LMCD1, ZNF846, GATA3, ANKRD44, MFAP5, ANO10, ADGRA3, ZNF91,
FANCC, HIPK3, ARSK, KCTD17, SS18L1, TTC13, RIGI, RNASEL, CS, TMEM47, ICMT, DCHS1, SLC36A1, RHOJ, PODN, SPATA2L, NEXN, SEPTIN10, KCNMB4, RGS5, PRLR, CA11, STAT1, SOX6, PANK3,
PABPC1L, ADAMTSL4, FAM133A, FRY, APOBEC3H, NFATC4, MAVS, TMEM158, CPM, COMMD1, THG1L, DPH2, PTPRF, PM20D2, ZNRF1, PDCD2, SCN1B, PPP1R14B, LETM2, BCAT2, AGO4, ZNF729, SPAG1, EEF2K, B3GAT3,
EMP2, TRIB1, BRMS1L, SSTR1, KIF6, RECK, PDGFA, CTPS1, HORMAD1, IVNS1ABP, GAS1, CRCP, CLIP3, PABIR2, NAMPT, DOCK7, ANKH, PPP2R2B, RUFY3, GUCY1A1, NEGR1, NUDT15, A2M, CD36, HSPB3,
PATJ, NPR3, ELOVL6, LOXL1, MAP6, BOC, FGFR1, TMEM41A, RAPGEF4, TMEM200B, COL11A1, SPATS2L, FBN2, NHS, CASK, STK17B, HIVEP3, ATP9A, EIF4E2, TMEM35A, RHOF, YBEY, CDH11, PCLO, CMTM7,
FCRLA, SYTL5, NOP16, SATB2, CMPK2, DDX60, BCL9L, KPNA4, TAFA5, SYT11, GLUL, TNRC6A, OLFM4, LAMP2, TMEM87B, DUSP5, KCND3, MEX3A, LDB3, FOLR2, PTGES, SLC7A8, CUEDC1, HMOX1, SOCS2,
ARID5A, IFI44, ZNF208, POLR3E, CLCF1, STX6, FGF5, ADGRB2, PNPT1, COX4I1, LRRFIP1, ID4, GART, ATP11C, ARNT2, IFI44L, STC1, SEZ6L2, PCSK5, CAND1, ACTG2, OSGIN2, ZNRF3, EXPH5, NPAS2,
RBM5, DKK2, STXBP1, OSBPL1A, CACNA1C, ADAM12, BMPER, EPOR, WIPF2, SYNPO2, SHISA4, SAMD5, RMC1, SNX30, HOXA7, PROCR, TK2, HPSE, ZC3HAV1, FGFR1OP2, COL4A4, DHX40, FBXO17, B3GNT7, HAS3,
CACNA1A, CIAO1, ZBTB47, QRSL1, AAK1, TAP2, HADH, CPA3
